Organism: Homo sapiens
Source: Enrichr library UK Biobank GWAS v1
Set type: genes mapped to variants associated with a trait
Resource: https://www.ukbiobank.ac.uk/tag/gwas/

Genes (51):
H2BC7, ZSCAN23, OR14J1, FKBP5, UBE2E3, SCAND3, TRIM26, GRM4, PPARD, OLIG3, SLC44A4, TRIM27, H2AC1, TDP2, ZBTB9, ZNF322, H2BC11, LPP, HLA-G, HLA-DQB1, ZFP57, MUC22, BLTP1, ZSCAN9, DDR1,
IL18R1, GPANK1, H4C4, IQCJ-SCHIP1, ZNF311, IL21, MICB, TSBP1, COL11A2, CYP21A2, RING1, TCP11, IP6K3, SPDEF, HLA-B, BTN3A1, RPS10-NUDT3, BLTP3A, CCR3, PTPN2, ZNF184, CARMIL1, PSMB9, EGFL8, SCGN,
RPP21

Gene list: Self-reported malabsorption/coeliac disease 20002 1456
